# nucleokinesis involved in cell motility in cerebral cortex radial glia guided migration

Organism: Gallus gallus
Source: Gene Ontology annotations
Aspect: biological process
Evidence codes: IEA electronic annotation

The microtubule-mediated movement of the nucleus that is required for the movement of cells along radial glial fibers as a component of the process of cerebral cortex glial-mediated radial cell migration.

Genes annotated directly (2):
- SUN1 (Sad1 and UNC84 domain containing 1): involved in, IEA
- SUN2 (Sad1 and UNC84 domain containing 2): involved in, IEA

Identifier: GO:0021817
Synonyms: nucleokinesis involved in cell locomotion in cerebral cortex glial-mediated radial migration
Parent terms: is a nuclear migration along microtubule; part of modulation of microtubule cytoskeleton involved in cerebral cortex radial glia guided migration
